Gene list: morphogenesis of embryonic epithelium
Species: Danio rerio
Database: FishEnrichr library Phenotype GeneRIF
Set type: genes linked to the term through PubMed papers that mention both

Genes (11):
- efnb1 (ephrin B1)
- fras1 (Fraser extracellular matrix complex subunit 1)
- itga8 (integrin subunit alpha 8)
- llgl2 (LLGL scribble cell polarity complex component 2)
- pax7a (paired box 7a)
- pax7b (paired box 7b)
- prkci (protein kinase C, iota)
- sb:eu779 (sb:eu779)
- svep1 (sushi, von Willebrand factor type A, EGF and pentraxin domain containing 1)
- wwtr1 (WW domain containing transcription regulator 1)
- yap1 (Yes1 associated transcriptional regulator)
